# abnormal eclosion rhythm

Organism: Drosophila melanogaster
Source: FlyBase phenotype annotations (phenotypic class, or the anatomical structure affected)
Aspect: phenotypic class

Phenotype that is any abnormality in eclosion rhythm (GO:0008062). 'eclosion rhythm' is defined as: 'The timing of the emergence of the adult fly from its pupal case, which usually occurs at dawn.'

Genes whose perturbation gives this phenotype (19):
- CCAP (Crustacean cardioactive peptide): CCAP<exc> PMID:22593051
- CkIIbeta (Casein kinase II beta subunit): CkIIβ<And> PMID:2030465; CkIIβ<And> PMID:1908397
- Clk (Clock): Clk<Jrk> PMID:9630223
- cry (cryptochrome): cry<b> PMID:17720919; cry<02> PMID:17720919
- cyc (cycle): cyc<01> (recessive) PMID:9630224
- dco (discs overgrown): dco<L> (semidominant) PMID:9674430; dco<j3B9> (recessive) PMID:9674430; dco<S> (semidominant) PMID:9674430
- eya (eyes absent): eya<2> PMID:18587121
- Fmr1 (Fragile X messenger ribonucleoprotein 1): Fmr1<3> PMID:12086644; Fmr1<Δ113M> (recessive) PMID:12086643
- gwl (greatwall): gwl<Sr3> PMID:17997611
- mt:ATPase6 (mitochondrial ATPase subunit 6): mt:ATPase6<1> PMID:30868108
- oc (ocelliless): oc<1> PMID:18587121
- path (pathetic): path<KG06640> PMID:15843412
- Pdf (Pigment-dispersing factor): Pdf<01> PMID:28555616
- per (period): per<Clk> (semidominant) PMID:1334138; per<SLIH> (semidominant) PMID:9584094; per<JC43> PMID:16593450
- psi2 (phase angle 2): psi2<2> (semidominant) PMID:6443122; psi2<1> (recessive) PMID:6443122
- psi3 (phase angle 3): psi3<1> (semidominant) PMID:6443122
- Ptth (Prothoracicotropic hormone): Ptth<Delta> PMID:38442160
- rg (rugose): rg<7>
- Rheb (Ras homolog enriched in brain): Rheb<AV4> (dominant, drug conditional) PMID:12893813

Identifier: FBcv:0000396
Synonyms: eclosion rhythm defective
Parent terms: is a abnormal eclosion; is a abnormal circadian behavior
